# MP:0003861 abnormal nervous system development

Organism: Mus musculus
Source: Enrichr library MGI Mammalian Phenotype 2017
Set type: genes associated with a phenotype

Genes (32):
Aldh1a2, Amn, Arhgap35, Ascl1, Cnn3, Cnr1, Dyrk1a, Egln3, Elavl4, Foxa2, Foxc1, Gja1, Ift54, Ift88, Jarid2, Kif2a, Mdm4, Med23, Notch1, Nr4a2, Nrn1, Nrp2, Nup133, Otx2, Pak4,
Phgdh, Prkcq, Qki, Sema3f, Sox11, Tulp3, Zic2
